Organism: Homo sapiens
Source: Enrichr library Rummagene signatures
Set type: gene sets mined from supplementary tables of open-access papers
Resource: https://rummagene.com/

Labelled up (233):
SNRPD3 MRPS12 THOC3 PRORP MARS2 MRPS23 TRMT10C MCTS1 NOB1 TSN EXOSC3 NIP7 OAS2 PNO1 PRIM1 MEX3A HNRNPAB ABCE1 MRPS34 ESRP2 RDM1 EEF1G TRUB1 PUM3 ALYREF
RPS18 URB2 PRPF40A GAR1 RPLP0P6 NHP2 PTRHD1 RRP12 RRP1 EIF4E EIF2S2 RPL29 EXOSC5 PA2G4 SUB1 FARSA IGF2BP2 RSL1D1 GTF3A UTP14A PUS1 HNRNPF RNASET2 RPL27A PTRH2
EIF3C HNRNPA1 BZW2 PRPF6 HENMT1 RPL36 PTBP3 ESRP1 NXT1 NOP58 UTP14C PRPF19 POP7 RPS2 WDR3 NOP16 STRBP RPS7 NUDT21 PRKDC SF3B3 RPL18 RPS21 GAPDH RPL39
DKC1 OAS1 EIF1AY EIF3M TFAM MRPL15 RRP7BP RPL8 LSM7 NARS2 EMG1 FTSJ1 EFTUD2 NUCLEOLIN RPL12 TFB2M PARP4 SNRPE DCAF13 RPP40 RPS9 EIF6 EIF2AK1 RNASEH2A MSI2
EEF1B2 NUTF2 MRPL42 WDR12 CPSF3 SNRPGP15 PUS7 RAN NOP14 XPOT MRPL17 TRMT6 BRIX1 EZH2 PABPC1 CAPRIN1 EXOSC4 NOLC1 TOP1 MRTO4 DDX27 HELZ2 AZGP1 YRDC RCL1
MRPL14 RPS4X INTS7 CCDC86 RRP9 POLR1G NPM3 AIMP2 NXT2 TTF2 TGS1 RPS6 MRPL37 RPLP0 MRPL30 MRPL3 RRS1 ERN2 CSTF2 GNL3L FARSB SYNCRIP TST WDR43 EIF3CL
RRBP1 SNRPD1 MRPS33 HNRNPA1L2 RPP25 SNU13 A1CF DARS2 METTL1 EIF3I CARHSP1 MRPS28 POP1 G3BP1 MAGOHB PTGES3 RBM47 MRPL19 TSFM DDX21 SNRPG RUVBL2 ILF2 EIF5AL1 GEMIN6
RPS19 POLR2D OASL RPL37 SNRPF MRPL13 BRCA1 NAT10 NOL10 RAE1 SNRPB NIFK MBNL3 BOP1 OAS3 EXO1 NPM1 LSM4 GTPBP10 C1QBP RPL22L1 MRPL48 PES1 PABPC3 WDR4
UTP18 RPL36A RUVBL1 FBL EBNA1BP2 APOBEC1 SNRPD2 CALR MRPS35 HNRNPA3 RRP7A EIF1AX EIF5A BZW1 SNRPB2 RPF2 YARS2 VARS1 NUFIP1 BYSL GNL3 TRUB2 HNRNPA1L3 SLBP LSM5
KARS1 RPS3 SND1 EEF1E1 GRWD1 GTPBP4 SERBP1 GSPT1

Gene set: PMC8244213-12935 2021 2031 MOESM2 ESM.xls-Abnormal Expression Of RBP gene-Up-regulation
Study: PMC8244213
